# Tangier disease

Organism: Danio rerio
Source: Alliance of Genome Resources disease annotations
Evidence codes: IEA electronic annotation

A hypolipoproteinemia that is characterized by markedly reduced levels of plasma high density lipoproteins resulting in tissue accumulation of cholesterol esters and that has material basis in homozygous or compound heterozygous mutation in the ABCA1 gene on chromosome 9q31.

Associated genes (2):
- abca1a (ATP binding cassette subfamily A member 1a): implicated via orthology, IEA based on ABCA1 (Hsa), Abca1 (Mmu)
- abca1b (ATP binding cassette subfamily A member 1b): implicated via orthology, IEA based on ABCA1 (Hsa), Abca1 (Mmu)

Identifier: DOID:1388
Synonyms: A-alphalipoprotein neuropathies; A-alphalipoprotein Neuropathy; Alpha High Density Lipoprotein Deficiency Disease; analphalipoproteinemia; Analphalipoproteinemias; Cholesterol Thesaurismoses
Parent terms: is a polyneuropathy; is a Hypoalphalipoproteinemias
